Organism: Xenopus laevis
Source: Gene Ontology annotations
Aspect: biological process
Evidence codes: EXP inferred from experiment; IEA electronic annotation; IMP mutant phenotype; ISS sequence or structural similarity

Genes annotated directly (11):
- cer1.S (cerberus 1, DAN family BMP antagonist S homeolog): acts upstream of or within, IMP PMID:17123501
- hhex.L (hematopoietically expressed homeobox L homeolog): acts upstream of or within, IMP PMID:15687261
- kmt2d.L (lysine methyltransferase 2D L homeolog): acts upstream of or within, IMP PMID:30980591
- nodal1.L (nodal homolog 1 L homeolog): acts upstream of or within, IMP PMID:17123501
- npr1.L (natriuretic peptide receptor 1 L homeolog): acts upstream of or within, EXP PMID:37162198
- npr2.L (natriuretic peptide receptor 2 L homeolog): acts upstream of or within, EXP PMID:37162198
- sox18.L (SRY-box 18 L homeolog): acts upstream of or within, IMP PMID:38373462; IMP (has primary input gata4.L) PMID:38373462
- sox18.S (SRY-box 18 S homeolog): acts upstream of or within, IMP PMID:16193513
- sox7.L (SRY-box 7 L homeolog): acts upstream of or within, IMP PMID:15680368; IMP PMID:16193513
- tbx20.L (T-box 20 L homeolog): acts upstream of or within, IMP PMID:20460370; IEA
- wnt11b.L (wingless-type MMTV integration site family, member 11B L homeolog): acts upstream of or within, IMP PMID:18715946

Genes annotated directly: acts upstream of or within, ISS (5):
aplnr.L, flrt3.S, irx4.S, aplnr.S, irx4.L

Genes annotated directly: acts upstream of or within, IEA (12):
daw1.S dzip1l.S gja1.L gja1.S hspb7.L htr2b.L ift122.L nipbl.L nipbl.S sall1.L sall1.S sall4.L

Further genes annotated to more specific terms (29):
adprhl1.L, adprhl1.S, ctnnb1.L, dchs1.S, fat4.L, fat4.S, fkbp1a.L, foxn4.S, gata4.S, gata6.L, has2.S, kcp.L, mmp21.L, myocd.L, myocd.S, notch1.S, notch3.L, nrg1.L, olfm1.S, prmt1.L, prmt1.S, setdb2.S, sfrp5.L, srf.L, srf.S,
tcap.L, tcap.S, wnt11.S, wnt6.S

GO term: heart development
The process whose specific outcome is the progression of the heart over time, from its formation to the mature structure. The heart is a hollow, muscular organ, which, by contracting rhythmically, keeps up the circulation of the blood.
Identifier: GO:0007507
Parent terms: is a animal organ development; part of circulatory system development
Child terms with annotated genes: heart morphogenesis (14); heart valve development (3); cardiac chamber development (2); adult heart development (2); embryonic heart tube development (4); cardiocyte differentiation (8); atrioventricular canal development (2); cardiac muscle tissue development (11); pericardium development (1); heart growth (1); cell migration involved in heart development (1); cell surface receptor signaling pathway involved in heart development (1); determination of heart left/right asymmetry (4)
